# lens capsule

Organism: Danio rerio
Source: Alliance of Genome Resources curated wild-type expression
Aspect: zebrafish anatomy

The lens capsule is a modified basement membrane that completely surrounds the ocular lens.

Genes expressed here (3):
- col4a3 (collagen, type IV, alpha 3): (Larval:Day 4, RNA in situ) PMID:35716957
- col4a4 (collagen, type IV, alpha 4): (Larval:Day 4, RNA in situ) PMID:35716957
- tgds (TDP-glucose 4,6-dehydratase): (Larval:Day 5, RNA in situ) PMID:41159851

Identifier: ZFA:0005574
Parent terms: is a anatomical entity; is a acellular anatomical structure; part of lens
